Organism: Mus musculus
Source: MSigDB 2026.2.Mm, Mammalian Phenotype Ontology

Members (7):
- Hras (Hras proto-oncogene, GTPase)
- Vav3 (vav guanine nucleotide exchange factor 3)
- Ace2 (angiotensin converting enzyme 2)
- Vdr (vitamin D (1,25-dihydroxyvitamin D3) receptor)
- Nr3c2 (nuclear receptor subfamily 3, group C, member 2)
- Samd1 (sterile alpha motif domain containing 1)
- Cyp11b2 (cytochrome P450, family 11, subfamily b, polypeptide 2)

Gene set: MP_INCREASED_ANGIOTENSIN_II_LEVEL
increased concentration of angiotensin II, a vasoactive octapeptide produced by the action of angiotensin-converting enzyme on angiotensin I; it acts directly on vascular smooth muscle as a potent vasoconstrictor, affects cardiac contractility and heart rate through its action on the sympathetic nervous system, and alters renal sodium and water absorption through its ability to stimulate the zona glomerulosa cells of the adrenal cortex to synthesize and secrete aldosterone
Exact source: MP:0031229
